Organism: Mus musculus
Source: Gene Ontology annotations
Aspect: biological process
Evidence codes: ISO sequence orthology

Genes annotated directly (1):
- Htr6 (5-hydroxytryptamine (serotonin) receptor 6): involved in, ISO

GO term: negative regulation of acetylcholine secretion, neurotransmission
Any process that stops, prevents, or reduces the frequency, rate or extent of the regulated release of acetylcholine.
Identifier: GO:0014058
Synonyms: down regulation of acetylcholine secretion; down-regulation of acetylcholine secretion; downregulation of acetylcholine secretion
Parent terms: is a regulation of acetylcholine secretion, neurotransmission; is a negative regulation of synaptic transmission, cholinergic; is a negative regulation of neurotransmitter secretion; is a negative regulation of amine transport
Regulates: negatively regulates acetylcholine secretion, neurotransmission
